GO term: septin ring
Species: Sus scrofa
Database: Gene Ontology annotations
Description: A tight ring-shaped structure that forms in the division plane at the site of cytokinesis; composed of members of the conserved family of filament-forming proteins called septins as well as septin-associated proteins. This type of septin structure is observed at the bud neck of budding fungal cells, at the site of cell division in animal cells, at the junction between the mother cell and a pseudohyphal projection, and also within hyphae of filamentous fungi at sites where a septum will form.
Identifier: GO:0005940
Parent terms: is a septin cytoskeleton; part of cytoskeleton; part of cell cortex
Aspect: cellular component
Evidence codes: IBA biological aspect of ancestor

Genes annotated directly: is active in, IBA (9):
SEPTIN1, SEPTIN10, SEPTIN11, SEPTIN14, SEPTIN2, SEPTIN4, SEPTIN5, SEPTIN7, SEPTIN9
